Organism: Homo sapiens
Source: Harmonizome dataset DisGeNET Gene-Disease Associations
Set type: disease
Association: gene-disease associations curated from genetic association studies
Measurement: genetic association by data aggregation from genome-wide association and other genetic association studies

Genes (7):
ANKK1, CCN2, DRD2, FTO, OPN1LW, OPN1MW, TGFB1

Set: Bornholm Eye Disease
Link: https://www.disgenet.org/browser/0/1/0/C3159311
